Organism: Homo sapiens
Source: Harmonizome dataset Pathway Commons Protein-Protein Interactions
Set type: interacting protein
Association: protein-protein associations from low-throughput or high-throughput protein-protein interaction data
Measurement: association by data aggregation

Genes (509):
SPINDOC, RPS6KA3, PRKAA1, RPL27A, YTHDF2, GLI1, RPLP2, MACF1, PSME3, RPS2, NOLC1, RPA1, RPL28, CAPZA2, AP3B2, RPLP0, PSMB6, RPLP1, CDK1, IGF2BP1, ZRANB2, HNRNPH1, DVL1, PHKA2, BYSL,
SPTAN1, MAPK14, NAPA, ARR3, SNCA, PIK3C2A, RPL31, ACTG2, FER, TLN1, MRPL43, YWHAE, SNAP29, EPB41L3, EFTUD2, SGK1, BCLAF1, P4HB, HCK, RCC1, WEE1, PSMA3, SRI, MAP3K11, TALDO1,
IMMT, NPM1, CSNK1D, VIM, VCAM1, SRM, RBMX, RPL30, CTTN, CORO1C, RPL12, VPS35, NONO, RPS7, ITGA4, ALDH18A1, GAPDH, SPIN3, RPS6KA4, THOC2, AURKB, TRAPPC3, PLK1, CDK2, RPN1,
CAMK2A, HSPA5, DVL3, VASP, CDK7, TEC, PRKCG, MCM2, ARHGAP17, YES1, EIF3B, CAPZB, RPL11, TOP1, RPL14, GNG12, DVL2, RPS8, PSMB1, CDK9, RPL21, ULK3, STK16, HSP90AB1, ACO2,
HNRNPU, SLK, AP2A1, CBX1, MAP3K2, SRRM2, MCM3, TUBB4B, SUFU, PAK4, RPL5, SEPTIN11, RPS17, RPL35, SACK1H, RPS6, HNRNPA1L2, GNB1, PSMB2, HSPE1, CLTB, HNRNPA1, AURKA, MYH10, HNRNPR,
TAB1, GNAI1, NEK9, CHD4, PPIH, MAPK1, FSCN1, LIMA1, FGR, ERBB4, H2AX, MCM4, GTPBP4, POLR1F, POLR1C, GNAS, LDHB, H2AC21, DHX15, H2BC11, CAMKK2, RPL10A, CPNE1, FLNA, CSNK1G3,
AP2A2, RPL18, ALPP, RPL13A, EEF2, PDCD10, ARHGEF6, RPL15, RPS6KA1, YWHAH, BOLA2, PPM1B, PSMA6, ARRB1, POLR1B, COPRS, RPS19, CEACAM3, EEF1A1, YWHAB, CTPS1, MSI2, SRC, SNRPD2, NFAT5,
KRT18, ALYREF, CSNK2A2, PRMT1, TRPV4, DIMT1, CCT5, BSN, EIF6, PHB1, NAA10, PABPC3, PPP2CA, TUBA1C, CHUK, RPL8, MSN, FERMT3, HNRNPF, CAPZA1, HNRNPK, MAPRE1, CLNS1A, FLOT2, FASN,
EEF1B2, FYN, ILF3, TFRC, RPL3, RPN2, MYL4, CEBPE, ITGB1, DDX1, HSPA8, ZYX, SF3B2, BLK, PTBP1, CAMK2B, CAPN1, RPS24, SSRP1, KRT10, PRDX3, CSNK2B, PRP4K, KPNA2, SERBP1,
PFKFB3, DSG2, CSK, TUBA1A, MAPK3, EPHB3, H1-10, UBR5, HDAC2, EIF2AK4, ACAT1, EPN1, DYNC1H1, TUBA8, SCRIB, JAM2, RAB11FIP5, PTPN11, STRAP, ATP5PO, H1-2, AP2B1, TCOF1, RAP2B, HTATSF1,
RALY, UBB, EGFR, HSPA1B, RCN1, POTEKP, HSPA6, RPS6KA6, AP2S1, THRAP3, CUL5, RPS25, AP2M1, SRPK2, AARS1, RUVBL2, IPO5, ARHGEF11, POLR1A, YWHAG, VDAC1, HNRNPD, SPIN1, ATR, FLOT1,
NUCLEOLIN, SACK1B, ARPC5L, STON2, EPS15, LYPLA2, CDK3, GNAI3, PRKDC, RCN2, PYCR2, LGALS3BP, PRDX1, RPL17, CNBP, CDK13, HNRNPH2, MELK, VCL, NLK, GLI3, AGFG1, UBA52, EPHA7, PAFAH1B3,
PDE4D, TUBB4A, RPL35A, STOM, TNK1, GNB2, PRMT5, TUBA4A, GSN, NDUFS1, RPA3, ARHGEF12, MRPS23, SNRNP70, CSNK1E, NOP56, DDX3X, ARPC3, PSMA5, SEC31A, SFPQ, MAP4K2, TYMS, CSN2, STIP1,
LRP11, GMPS, XPO1, DACT1, S100A9, MYOCD, H1-5, STK38, LGALS1, RPS3, TYK2, EEF1A2, TUBB2A, SDC3, EPHA5, ARAP1, PPM1A, MAP3K14, RPL7A, NSUN2, SPTBN1, CTNND1, MAP3K1, ACTBL2, NUP205,
CTNNA1, H1-1, C1QBP, PAK5, ABL1, HNRNPA0, RPL26, FARSB, DDX6, MAP1B, EPHA2, DBN1, CDK4, ENO1, PSMD3, CDK12, TMPO, XRCC5, KPNB1, GNAI2, RANGAP1, CLIC1, DGKE, PABPC4, UBC,
PABPC1, LYN, ATP5F1C, SDHA, AFDN, CSNK1A1, ANP32B, ATP5F1A, SCYL2, EIF4A1, EPHB4, SNU13, DKC1, NAA15, ATM, CDK5, CACYBP, NUP188, WDR77, RAC1, NAP1L1, HNRNPC, ABL2, TARS1, POLR2E,
PKM, RAB5C, ACTB, SF3B1, CAMK2D, RPA2, RBM10, STAT5B, ACTN4, CSNK1G2, ROCK2, MYH9, SNRPD1, FLNB, MDH2, MAPK15, RPS13, PDCD6, MYL12B, TBK1, H2BC17, RPL22, FES, PTK2B, CALM1,
MAP3K7, LEO1, UBE2N, MTOR, CLTA, CCT6A, LBR, RPL24, MYL6, RAP1B, SF3B3, YBX3, HBG1, VCP, EPHB1, PHKG2, STAT1, WDR26, MOB1A, ERH, CSNK1G1, HSPA1L, ARF1, RPL4, YWHAQ,
G3BP2, NDUFS3, IGF1R, CSNK2A1, UBR4, RTN4RL2, NOP10, NKTR, VAPA, PPP2R1A, PPIA, RPL36, ILF2, GLRX3, RPS3A, AP3D1, ANXA2, RPL7, MAPK8, SAG, FBL, CPSF7, RPL6, SNRPA1, RPL19,
CENPF, PSMD11, ACTC1, RPS4X, EMD, TUBA3C, XRCC6, ARRB2, HNRNPM, KCNAB1, MYO1C, DGKZ, INSR, TRIM28, PI4KA, MCM6, SLC2A1, ALDOA, CFL1, EPHB2, RPL38, DCD, PTK2, IQGAP1, ARHGAP21,
TMOD3, RPS16, DDX5, TUBB3, KRT1, YBX1, EIF4B, PPP1R12A, FOLR1

Set: CSNK1A1L
casein kinase 1, alpha 1-like.  (NCBI Entrez Gene Database, 122011)
Link: http://www.ncbi.nlm.nih.gov/gene/122011
